RAD51-AS1 (RAD51 antisense RNA 1)
Homo sapiens, LncTarD

Positively regulated targets (1):
- NDRG2 (NDRG family member 2): Colorectal cancer, ceRNA(miR-29b-3p), cell proliferation(-);cell invasion(-);cell migration(-); Colorectal cancer, ceRNA(miR-29c-3p), cell proliferation(-);cell invasion(-);cell migration(-); PMID 33314669

Negatively regulated targets (1):
- RAD51 (RAD51 recombinase): Hepatocellular carcinoma, interact with mRNA, chemosensitivity(+);radiosensitivity(+);DNA repair(-); Hepatocellular carcinoma, transcriptional regulation, chemosensitivity(-);radiosensitivity(-); PMID 30201872, 29749376
